Organism: Macaca mulatta
Source: Gene Ontology annotations
Aspect: biological process
Evidence codes: IBA biological aspect of ancestor

Genes annotated directly (1):
- ICOS (inducible T cell costimulator): involved in, IBA

Further genes annotated to more specific terms (1):
- AIRE (autoimmune regulator)

GO term: T cell tolerance induction
A process involving any mechanism for tolerance induction in T cells.
Identifier: GO:0002517
Synonyms: T lymphocyte tolerance induction; T-cell tolerance induction; T-lymphocyte tolerance induction
Parent terms: is a tolerance induction
Child terms with annotated genes: peripheral T cell tolerance induction (1)
